Organism: Mus musculus
Source: Alliance of Genome Resources disease annotations
Evidence codes: IEA electronic annotation

Associated genes (8):
- Ace (angiotensin I converting enzyme): marker via orthology, IEA based on ACE (Hsa)
- Ace2 (angiotensin converting enzyme 2): marker via orthology, IEA based on ACE2 (Hsa)
- Ada (adenosine deaminase): marker via orthology, IEA based on ADA (Hsa)
- Il15 (interleukin 15): marker via orthology, IEA based on IL15 (Hsa)
- Il1rn (interleukin 1 receptor antagonist): marker via orthology, IEA based on IL1RN (Hsa)
- Mif (macrophage migration inhibitory factor (glycosylation-inhibiting factor)): marker via orthology, IEA based on MIF (Hsa)
- Mmp2 (matrix metallopeptidase 2): marker via orthology, IEA based on MMP2 (Hsa)
- Mmp9 (matrix metallopeptidase 9): marker via orthology, IEA based on MMP9 (Hsa)

Further genes annotated to more specific terms (54):
- Alox5 (arachidonate 5-lipoxygenase)
- Anxa1 (annexin A1)
- Bap1 (Brca1 associated protein 1)
- Bdkrb1 (bradykinin receptor, beta 1)
- Bdkrb2 (bradykinin receptor, beta 2)
- Ccl11 (C-C motif chemokine ligand 11)
- Ccl22 (C-C motif chemokine ligand 22)
- Ccr2 (C-C motif chemokine receptor 2)
- Ccr5 (C-C motif chemokine receptor 5)
- Chrna7 (cholinergic receptor, nicotinic, alpha polypeptide 7)
- Csf3 (colony stimulating factor 3 (granulocyte))
- Cxcl2 (C-X-C motif chemokine ligand 2)
- Dicer1 (dicer 1, ribonuclease type III)
- Elane (elastase, neutrophil expressed)
- Elk3 (ETS transcription factor ELK3)
- Emx2 (empty spiracles homeobox 2)
- Esr1 (estrogen receptor 1 (alpha))
- Ezh2 (enhancer of zeste 2 polycomb repressive complex 2 subunit)
- Fgf9 (fibroblast growth factor 9)
- Flcn (folliculin)
- Fmr1 (fragile X messenger ribonucleoprotein 1)
- Foxp3 (forkhead box P3)
- Fxr1 (FMR1 autosomal homolog 1)
- Fxr2 (FMR1 autosomal homolog 2)
- Hmox1 (heme oxygenase 1)
- Icam1 (intercellular adhesion molecule 1)
- Il17a (interleukin 17A)
- Il1b (interleukin 1 beta)
- Il27 (interleukin 27)
- Il33 (interleukin 33)
- Il7r (interleukin 7 receptor)
- Itga9 (integrin alpha 9)
- Kdm6a (lysine (K)-specific demethylase 6A)
- Lbp (lipopolysaccharide binding protein)
- Mir192 (microRNA 192)
- Mir193a (microRNA 193a)
- Mir200b (microRNA 200b)
- Mlh1 (mutL homolog 1)
- Ncoa2 (nuclear receptor coactivator 2)
- Nf2 (neurofibromin 2)
- Nos2 (nitric oxide synthase 2, inducible)
- Pla2g6 (phospholipase A2, group VI)
- Plau (plasminogen activator, urokinase)
- Ptafr (platelet-activating factor receptor)
- Ptgs2 (prostaglandin-endoperoxide synthase 2)
- Serpine1 (serine (or cysteine) peptidase inhibitor, clade E, member 1)
- Setd2 (SET domain containing 2)
- Slc7a5 (solute carrier family 7 (cationic amino acid transporter, y+ system), member 5)
- Smo (smoothened, frizzled class receptor)
- Tlr4 (toll-like receptor 4)
- Tnc (tenascin C)
- Tnf (tumor necrosis factor)
- Trem1 (triggering receptor expressed on myeloid cells 1)
- Yy1 (YY1 transcription factor)

Disease: pleural disease
A thoracic disease which may involve inflammation of pleura, collection of air within the pleural cavity, abnormal collection of pleural fluid, abnormal growths on the pleura (pleural tumor) and pleural plaques. The main causes of pleural diseases including pleural effusions are congestive heart failure, malignancy, parapneumonic infections and pulmonary embolism.
Identifier: DOID:1532
Synonyms: disorder of pleura; non-neoplastic pleural disease; pleural diseases
Parent terms: is a lower respiratory tract disease
Child terms with annotated genes: pleurisy (20); pleural tuberculosis (12); pneumothorax (3); pleural empyema (3); pulmonary blastoma (3); Pleural Neoplasms (18); Chylothorax (2)
